# Platelet, Spleen

Organism: Homo sapiens
Source: singleCellBase
Tissue: Spleen

Markers, PMID 31892341 (2):
- GP9 (glycoprotein IX platelet)
- PF4 (platelet factor 4)

Papers: scRNA-seq assessment of the Human lung, spleen, and esophagus tissue stability after cold preservation
